Compound: Salicylate, sodium
Species: Homo sapiens
Database: DSigDB
Evidence: text mining of abstracts

Genes named with it (46):
- ABCA1 (ATP binding cassette subfamily A member 1): PMID 23935194, 22275185, 24052019, 24634380, 24668645, 24583796
- AKR1B1 (aldo-keto reductase family 1 member B): PMID 24298068, 24727321, 20645691, 24418642, 24874833, 24916694
- ALB (albumin): PMID 20614576, 23289302, 23420597, 24035714, 24000079, 24634378
- ATP8A2 (ATPase phospholipid transporting 8A2): PMID 24025713, 24122795, 21325265, 24879823, 23277707
- CASP3 (caspase 3): PMID 20478357, 21503676, 24573549, 24158701, 24852355, 23989978
- CD4 (CD4 molecule): PMID 23935194, 19813263, 24389326, 23829620, 24668647, 24322384
- CD8A (CD8 subunit alpha): PMID 24520093, 19813263, 24389326, 22927943, 24668647, 24526738
- CDKN2A (cyclin dependent kinase inhibitor 2A): PMID 22715484, 24795392, 24443521, 24443521, 24647572
- CDT1 (chromatin licensing and DNA replication factor 1): PMID 24812409, 24803582, 23558592, 22870942, 24916697, 24647572
- CEBPZ (CCAAT enhancer binding protein zeta): PMID 24369221, 24130072, 23356852, 24583797, 19319702, 24815720
- COG3 (component of oligomeric golgi complex 3): PMID 24352648, 24687927, 24573549, 24470512, 24089443, 24429876
- CSF2 (colony stimulating factor 2): PMID 23902549, 20669270, 24520093, 24671677, 24677375, 24677375
- CSF3 (colony stimulating factor 3): PMID 24369226, 23771731, 23771731, 24807889, 24369228
- CYP2C8 (cytochrome P450 family 2 subfamily C member 8): PMID 23305195, 24947923, 24470512, 23958744, 24682418, 24682418
- CYREN (cell cycle regulator of NHEJ): PMID 24850842, 24038173, 24037650, 24687922, 20597614, 24131968
- DDR2 (discoidin domain receptor tyrosine kinase 2): PMID 24311630, 24826195, 22149031, 22275185, 24501391, 23076127
- EGF (epidermal growth factor): PMID 23209031, 24893630, 24727329, 23422093, 24158702, 24520092
- EGFR (epidermal growth factor receptor): PMID 21994417, 20939760, 21586626, 21586626, 23777213, 24443522
- EPHB2 (EPH receptor B2): PMID 24756372, 24470511, 24907113, 24763611, 23918606, 24300787
- ERBB2 (erb-b2 receptor tyrosine kinase 2): PMID 24671949, 23777213, 23209031, 24668647, 24668646, 21094038
- ESR1 (estrogen receptor 1): PMID 24398047, 20490651, 21937736, 19859802, 25085789, 24815720
- GCK (glucokinase): PMID 24727321, 24789031, 21632851, 24850844, 23362327, 23820963
- HBB (hemoglobin subunit beta): PMID 24563479, 20392662, 24452791, 20333759, 24638388
- HRAS (HRas proto-oncogene, GTPase): PMID 24486588, 24727325, 23209031, 24687927, 24470512, 24045185
- IFNA1 (interferon alpha 1): PMID 24850844, 24389326, 24056783, 24928945, 22752507
- IL2 (interleukin 2): PMID 21498393, 24573552, 24045181, 20951704, 20951704
- IL6 (interleukin 6): PMID 24000140, 23829620, 24033562, 24423611, 24147110, 23801132
- INS (insulin): PMID 24323902, 23935194, 25021170, 22832590, 20889918, 21586626
- LDHA (lactate dehydrogenase A): PMID 23640062, 24130072, 24634372, 20499337, 24634381
- MET (MET proto-oncogene, receptor tyrosine kinase): PMID 24812413, 24658158, 24700742, 24919575, 24714777
- MPP2 (MAGUK p55 scaffold protein 2): PMID 24452790, 24452790, 24634381, 24634381, 24045179
- MRPL23 (mitochondrial ribosomal protein L23): PMID 24089443, 24727328, 24647569, 24326015, 24812408
- MYC (MYC proto-oncogene, bHLH transcription factor): PMID 24771642, 23965898, 24045185, 24030703, 24696319
- PIK3CD (phosphatidylinositol-4,5-bisphosphate 3-kinase catalytic subunit delta): PMID 24573554, 24504125, 24352642, 24132918, 24077346, 24812411
- PPARG (peroxisome proliferator activated receptor gamma): PMID 24526734, 21956044, 24088738, 24850841, 24714778, 24691021
- PTEN (phosphatase and tensin homolog): PMID 24895461, 24352642, 24132918, 24100628, 24077346, 24647572
- RNASEH2A (ribonuclease H2 subunit A): PMID 24893630, 24893630, 20519498, 24692721, 24850846
- SGCD (sarcoglycan delta): PMID 24638377, 24638424, 24638462, 24638466, 24638708, 24638474
- SH3PXD2A (SH3 and PX domains 2A): PMID 24493828, 23777213, 24443522, 23995858, 24045183, 24583797
- SMG1 (SMG1 nonsense mediated mRNA decay associated PI3K related kinase): PMID 24122794, 24122794, 24122794, 24638279, 24638388
- STAT3 (signal transducer and activator of transcription 3): PMID 24088736, 24907115, 24132924, 24132924, 24850846, 24520095
- TFE3 (transcription factor binding to IGHM enhancer 3): PMID 24658158, 23995859, 21976535, 23076127, 24634378, 24763612
- TNF (tumor necrosis factor): PMID 24712836, 24000140, 24423611, 20298761, 20067801, 24807889
- TP53 (tumor protein p53): PMID 24803582, 21925705, 23065429, 23935194, 24788101, 24486587
- TSC1 (TSC complex subunit 1): PMID 24634386, 23065429, 24634375, 24327274, 24423609, 24122795
- VEGFA (vascular endothelial growth factor A): PMID 24714770, 21956044, 21147867, 21244751, 24150235, 20951704
